# MP:0004030 induced chromosome breakage

Organism: Mus musculus
Source: Enrichr library MGI Mammalian Phenotype 2017
Set type: genes associated with a phenotype

Genes (16):
Parp2, Fancg, Hus1, Trp53bp1, Rnf8, Mcph1, Fanca, Parp1, Brip1, Usp28, Mcm4, Lig4, Tyr, Usp1, Myc, Atr
